regulation of DNA-templated DNA replication
Sus scrofa, Gene Ontology annotations

Any process that modulates the rate, frequency, or extent of DNA-templated DNA replication, the process in which new strands of DNA are synthesized.

Identifier: GO:0090329
Synonyms: regulation of DNA-dependent DNA replication
Parent terms: is a regulation of DNA replication
Regulates: regulates DNA-templated DNA replication
Child terms with annotated genes: regulation of DNA-templated DNA replication initiation (6); regulation of DNA endoreduplication (3); regulation of nuclear cell cycle DNA replication (10); regulation of mitochondrial DNA replication (4); negative regulation of DNA-templated DNA replication (6); positive regulation of DNA-templated DNA replication (11)
Aspect: biological process
Evidence codes: IEA electronic annotation

Genes annotated directly (1):
- CDT1 (chromatin licensing and DNA replication factor 1): involved in, IEA

Further genes annotated to more specific terms (24):
- A0A287B846
- AGER (advanced glycosylation end-product specific receptor)
- AICDA (activation induced cytidine deaminase)
- ATRX (ATRX chromatin remodeler)
- CDC7 (cell division cycle 7)
- DACH1 (dachshund family transcription factor 1)
- DBF4 (DBF4-CDC7 kinase regulatory subunit)
- DBF4B (DBF4 zinc finger B)
- E2F7 (E2F transcription factor 7)
- E2F8 (E2F transcription factor 8)
- ENDOG (endonuclease G)
- FBXO5 (F-box protein 5)
- GMNC (geminin coiled-coil domain containing)
- GMNN (geminin DNA replication inhibitor)
- INO80 (INO80 complex ATPase subunit)
- LIG3 (DNA ligase 3)
- MCIDAS (multiciliate differentiation and DNA synthesis associated cell cycle protein)
- METTL4 (methyltransferase 4, N6-adenosine)
- NUGGC (nuclear GTPase, germinal center associated)
- SSBP1 (single stranded DNA binding protein 1)
- TICRR (TOPBP1 interacting checkpoint and replication regulator)
- TIMELESS (timeless circadian regulator)
- TIPIN (TIMELESS interacting protein)
- WRNIP1 (WRN helicase interacting protein 1)
